Organism: Homo sapiens
Source: ChEA3 tissue library, retina
Content: genes co-expressed with the factor in samples of this tissue

Co-expressed genes (300):
ZNF562, CCDC144A, ADAM32, LCLAT1, NEDD4, CFAP69, ZNF480, ZSCAN30, ZNF383, ASB3, ZC3H11D, HELB, DYNAP, ATP9B, CYB5R4, SRD5A1, ZNF788P, WDPCP, REL, ERVW-1, FSIP2, ZNF506, ZNF493, XAF1, SHC4,
KLRD1, NFX1, MTRFR, ANKRD20A19P, CCDC122, FBXO15, SFT2D2, SHISA9, FCRL5, MYORG, HLA-DQA1, ODF2L, SIGLEC10, SLC35E3, INTU, CLEC4E, HNRNPA1P54, FGF13, MYLK3, TMEM212, CCDC169, SULT1B1, OLA1P3, APOL4, SPATA6L,
CYSLTR1, KPNA5, PCDHA4, ALG11, GBP4, ZNF471, B4GALNT2, ZNF347, MORC4, ORC4, ZNF26, THUMPD1, VPS13B, CYB5R5, ANKRD20A8P, PARP15, ACSM2B, CCDC144BP, ZNF585B, CFAP54, CCDC125, TEX9, FRK, STK33, AKR1B15,
C16orf54, POTEC, KYNU, C4orf36, TMEM182, TPM3P9, CYP46A1, ZNF519, CPN2, WTIP, RP11-74M13.4, CMSS1, L2HGDH, TBC1D32, ZNF571, NXNL2, C4BPB, FAM241A, SPTLC3, ZDHHC15, PGBD2, SLFN12L, ERICH3, ZNF675, GPR82,
CCDC30, AL023806.1, ARHGAP15, MAB21L3, ZNF101, TOGARAM2, RBM28, CHST12, TNFRSF9, SMR3A, RP11-455G16.1, ANKLE1, WFDC11, MPV17L, REXO1L1P, ZNF44, PTPRC, FAM47E, RP11-526A4.1, FTO, MTCO3P13, ZNF670-ZNF695, MTND2P6, PRKCH, ACSM2A,
BEST3, ASTN2, TPH2, HTN1, GLIPR1L2, FAM228B, MCOLN2, TFPI, CTC-281F24.3, MX2, ATP5F1AP10, ANKRD36BP2, TCAF2, CFAP251, RP11-536C10.3, TMC2, CD1A, ZNF37A, GPR4, INO80C, CYP2C9, CAPS2, EPPIN, GNRHR2, AL138479.3,
TAC4, GRAMD4P3, SLC9A4, RP11-159F24.2, TBC1D8B, KCNJ15, ANKRD20A3P, RP11-307A17.2, PRLHR, MTND5P32, NBPF9, TTC34, SPINK1, EFHC1, MYO1F, OLR1, SZT2, RP11-153M7.3, GLRA3, RP11-10O17.1, KCNV1, HLA-L, CRYBB2P1, ACKR2, LINC02898,
GSTO2, AP4S1, OR11A1, NECTIN4-AS1, EFCAB5, TMPRSS11BNL, KIAA1328, ZNF780A, MUC3A, LDHAL6CP, LRTOMT, CLN5, MTO1, DNAH3, PATE4, ABCC9, CFLAR, WHAMMP2, RP11-749H20.3, SCIMP, AC079753.4, WHAMMP3, TAF1L, CORIN, DELEC1,
ADH4, ZNF527, ZNF850, SPC25, ZNF442, OR7A5, ITGAD, ANKRD26P1, KLF8, CNR2, POFUT3, GK5, FIRRM, MIPOL1, HTN3, XKR9, IQCF3, ZNF66, GOLGA2P11, ZNF829, SLAMF6, BP-21201H5.1, AC004980.9, UGT2B15, CFP,
ACSF3, EPB41L4A, KIR3DX1, NAALADL2, HYKK, LIMS3, LMNTD1, VNN3P, EIF4E, PPIAL4G, POU2AF1, ZNF430, HHLA1, RPAP2, TMEM45A, ROCK1P1, VWA3B, TRPM8, ALPK1, RAD51D, C5AR1, AL356289.1, RPS6KA5, MTCO3P7, MTCO3P31,
ADAM29, ERG, LRRC74B, ANXA13, OPHN1, GALR1, ATP10B, MTND2P13, AP002962.1, COL28A1, SEC14L6, RGS13, PUS7L, UTS2B, ABCA9, CYP3A5, SIRPB1, KATNAL2, CYP4F8, RP11-9J18.1, TPTE2P2, ZKSCAN3, DNTTIP2, GYPA, MYOM3,
RP11-574M7.1, BLOC1S6, MTATP6P4, CD84, SUCLG2P4, SPATA31D1, C12orf76, FBXO24, ICAM2, RP11-402K9.1, RP1-217P22.2, CLLU1, RPL3L, PDE11A, GADL1, ADGRE2, ZNF200, IGFL2, TAF8, C10orf53, ANKRD20A5P, RP5-1000K24.2, IGSF6, CTD-3088G3.8, OFCC1

Transcription factor: ZNF557 (zinc finger protein 557)
